# vascular endothelial growth factor signaling pathway

Organism: Homo sapiens
Source: Gene Ontology annotations
Aspect: biological process
Evidence codes: IBA biological aspect of ancestor; IDA direct assay; IEA electronic annotation; IGI genetic interaction; IMP mutant phenotype; IPI physical interaction; ISS sequence or structural similarity; NAS non-traceable author statement

The series of molecular signals initiated by vascular endothelial growth factor (VEGF) binding its receptor on the surface of the target cell, and ending with the regulation of a downstream cellular process, e.g. transcription.

Genes annotated directly (16):
- VEGFC (vascular endothelial growth factor C): involved in, IPI PMID:9233800; IBA
- FBXW7-AS1 (FBXW7 antisense RNA 1): involved in, IDA PMID:24465725
- NUS1 (NUS1 dehydrodolichyl diphosphate synthase subunit): involved in, IMP (occurs in endothelial cell of umbilical vein; causally upstream of positive regulation of cell migration involved in sprouting angiogenesis; occurs in endothelial cell of umbilical vein; causally upstream of positive regulation of blood vessel endothelial cell proliferation involved in sprouting angiogenesis) PMID:28602162
- GAB1 (GRB2 associated binding protein 1): involved in, IMP (occurs in microvascular endothelial cell; part of endothelial cell chemotaxis) PMID:17178724; IEA
- MIR26A1 (microRNA 26a-1): involved in, IDA (occurs in endothelial cell of umbilical vein) PMID:28602162
- KDR (kinase insert domain receptor): involved in, IMP PMID:10022831; IDA (occurs in vein endothelial cell; part of positive regulation of endothelial cell chemotaxis) PMID:21885851; IMP (part of positive regulation of blood vessel endothelial cell migration; part of branching involved in blood vessel morphogenesis; part of vascular wound healing; occurs in endothelial cell of umbilical vein; occurs in umbilical vein endothelium) PMID:23688497; IEA
- PGF (placental growth factor): involved in, IBA
- PIK3CA (phosphatidylinositol-4,5-bisphosphate 3-kinase catalytic subunit alpha): involved in, IGI with VEGFA (occurs in endothelial cell of umbilical vein) PMID:30496354
- VEGFA (vascular endothelial growth factor A): involved in, IDA PMID:16774925; IMP (occurs in microvascular endothelial cell; part of negative regulation of blood-brain barrier permeability) PMID:19148554; IDA (part of cell migration involved in sprouting angiogenesis) PMID:20660291; IMP (part of positive regulation of cell migration involved in sprouting angiogenesis; occurs in endothelial cell of umbilical vein; part of branching involved in blood vessel morphogenesis; occurs in umbilical vein endothelium; part of positive regulation of trophoblast cell migration) PMID:23083510; 5 more
- FLT4 (fms related receptor tyrosine kinase 4): involved in, IDA PMID:23878260
- MYO1C (myosin IC): involved in, IMP PMID:23262137
- VEGFB (vascular endothelial growth factor B): involved in, IDA PMID:9751730; IBA
- VEGFD (vascular endothelial growth factor D): involved in, IBA
- PIK3CD (phosphatidylinositol-4,5-bisphosphate 3-kinase catalytic subunit delta): involved in, IGI with VEGFA (occurs in microvascular endothelial cell; occurs in retina; part of positive regulation of epithelial tube formation; part of positive regulation of endothelial cell migration) PMID:31915155
- RELA (RELA proto-oncogene, NF-kB subunit): involved in, IMP PMID:23878390
- FOXC1 (forkhead box C1): involved in, ISS; IEA

Genes annotated directly: involved in, IEA (4):
- FLT1 (fms related receptor tyrosine kinase 1)
- FLT3 (fms related receptor tyrosine kinase 3)
- NRP1 (neuropilin 1)
- NRP2 (neuropilin 2)

Complexes and other annotated entities (2):
- Vascular endothelial growth factor B complex: involved in, IDA PMID:9751730
- Vascular endothelial growth factor C complex: involved in, IPI PMID:9233800

Further genes annotated to more specific terms (2):
- PDGFRB (platelet derived growth factor receptor beta)
- PDGFRA (platelet derived growth factor receptor alpha)

Identifier: GO:0038084
Synonyms: vascular endothelial growth factor signalling pathway; VEGF signaling; VEGF-activated signaling pathway
Parent terms: is a cell surface receptor protein tyrosine kinase signaling pathway; part of cellular response to vascular endothelial growth factor stimulus
Child terms with annotated genes: VEGF-activated platelet-derived growth factor receptor signaling pathway (3); positive regulation of cell migration by vascular endothelial growth factor signaling pathway (1); VEGF-activated neuropilin signaling pathway (2)
